Organism: Homo sapiens
Source: DSigDB
Evidence: kinase inhibitor profiling, Roche panel

Targets (3):
- CDC7 (cell division cycle 7): Ki 0.794328 nM
- CLK4 (CDC like kinase 4): Ki 7.94328 nM
- GSK3B (glycogen synthase kinase 3 beta): Ki 3.98107 nM

Compound: CHEMBL1983595
